CDKL3
Homo sapiens, Harmonizome dataset Pathway Commons Protein-Protein Interactions

cyclin-dependent kinase-like 3. The protein encoded by this gene is a member of cyclin-dependent protein kinase (CDK) family. CDK family members are highly similar to the gene products of Saccharomyces cerevisiae cdc28, and Schizosaccharomyces pombe cdc2, and are known to be important regulators of cell cycle progression. This gene was identified as a gene absent in leukemic patients with chromosome 5q deletion. This loss may be an important determinant of dysmyelopoiesis. Alternative splicing results in multiple transcript variants encoding different isoforms. [provided by RefSeq, Jul 2008] (NCBI Entrez Gene Database, 51265)

Link: http://www.ncbi.nlm.nih.gov/gene/51265
Set type: interacting protein
Association: protein-protein associations from low-throughput or high-throughput protein-protein interaction data
Measurement: association by data aggregation

Genes (22):
GGA1, CCND3, CDKN2A, CDKN2B, CDK6, PIGR, SRPK1, MYC, TTF2, CDKN2D, CCND2, CDKN2C, HNF4A, SNRNP70, MAX, AMY2A, NRF1, WDR33, DMBT1, APP, TAF1, E2F1
